# lissencephaly 9 with complex brainstem malformation

Organism: Homo sapiens
Source: GenCC gene-disease validity submissions

Genes (2):
- CEP85L (centrosomal protein 85L): supportive (autosomal dominant, Orphanet) PMID:32097630
- MACF1 (microtubule actin crosslinking factor 1): moderate (autosomal dominant, Ambry Genetics); strong (autosomal dominant, Labcorp Genetics (formerly Invitae)) PMID:29706646 PMID:30471716; supportive (autosomal dominant, Orphanet) PMID:24507697 PMID:24932993; strong (autosomal dominant, PanelApp Australia) PMID:30471716; 1 more

Identifier: MONDO:0032677
